metanephric glomerulus vasculature development
Bos taurus, Gene Ontology annotations

The biological process whose specific outcome is the progression of a metanephric glomerulus vasculature from an initial condition to its mature state. This process begins with the formation of the metanephric glomerulus vasculature and ends with the mature structure. The metanephric glomerulus vasculature is composed of the tubule structures that carry blood or lymph in the metanephric glomerulus.

Identifier: GO:0072239
Parent terms: is a glomerulus vasculature development; part of metanephric glomerulus development
Child terms with annotated genes: metanephric glomerular mesangium development (2); metanephric glomerulus vasculature morphogenesis (2)
Aspect: biological process
Evidence codes: IEA electronic annotation; ISS sequence or structural similarity

Genes annotated directly (1):
- OSR1 (odd-skipped related transcription factor 1): involved in, ISS; IEA

Further genes annotated to more specific terms (3):
CD34 PDGFRB TCF21
